Gene list: limb-girdle muscular dystrophy
Species: Homo sapiens
Database: Enrichr library Jensen DISEASES
Set type: genes associated with a disease
Resource: http://diseases.jensenlab.org/

Genes (30):
FKTN SGCB POMT1 DYSF HNRNPDL LMNA TTN POPDC1 DAG1 POMT2 TRAPPC11 SGCD ANO5 SGCA GMPPB DNAJB6 TNPO3 TCAP PLEC POMGNT1 SGCG MYOT POMK FKRP CAV3
CAPN3 TRIM32 CRPPA LIMS2 DES
